# sphingolipid biosynthetic process (GO:0030148)

Organism: Homo sapiens
Source: miEAA, GO Annotations indirect mature

microRNAs (1020):
hsa-miR-6751-5p, hsa-miR-129-5p, hsa-miR-3129-3p, hsa-miR-4450, hsa-miR-6736-5p, hsa-miR-302b-3p, hsa-miR-455-5p, hsa-let-7c-5p, hsa-miR-5195-5p, hsa-miR-6515-5p, hsa-miR-548x-5p, hsa-miR-4686, hsa-miR-7153-3p, hsa-miR-9-3p, hsa-miR-6789-3p, hsa-miR-4668-5p, hsa-miR-4673, hsa-miR-4284, hsa-miR-640, hsa-miR-3121-3p, hsa-miR-4731-3p, hsa-miR-3187-5p, hsa-miR-6837-3p, hsa-miR-4653-3p, hsa-miR-214-3p,
hsa-miR-760, hsa-miR-221-5p, hsa-miR-767-3p, hsa-miR-6165, hsa-miR-6069, hsa-miR-619-5p, hsa-miR-561-3p, hsa-miR-548an, hsa-miR-3689e, hsa-miR-548p, hsa-miR-6741-3p, hsa-miR-106a-5p, hsa-miR-4665-5p, hsa-miR-4722-3p, hsa-miR-8059, hsa-miR-6740-3p, hsa-miR-6822-3p, hsa-miR-548az-5p, hsa-miR-656-5p, hsa-miR-891a-3p, hsa-miR-4464, hsa-miR-6872-3p, hsa-miR-4434, hsa-miR-140-3p, hsa-miR-320b,
hsa-miR-7150, hsa-miR-2276-3p, hsa-miR-6507-5p, hsa-miR-548ba, hsa-miR-6841-3p, hsa-miR-4743-5p, hsa-miR-3668, hsa-miR-181c-5p, hsa-miR-3175, hsa-miR-1291, hsa-miR-885-3p, hsa-miR-34b-3p, hsa-miR-4252, hsa-miR-6077, hsa-miR-4311, hsa-miR-3123, hsa-miR-6873-5p, hsa-miR-4790-3p, hsa-miR-4501, hsa-miR-4768-3p, hsa-miR-4257, hsa-miR-4786-5p, hsa-miR-548y, hsa-miR-6734-3p, hsa-miR-1238-3p,
hsa-miR-92b-3p, hsa-miR-199b-3p, hsa-miR-34c-3p, hsa-miR-4698, hsa-miR-4680-5p, hsa-miR-107, hsa-miR-4424, hsa-miR-504-3p, hsa-miR-548ad-5p, hsa-miR-7113-5p, hsa-miR-6878-5p, hsa-miR-4306, hsa-miR-1537-5p, hsa-miR-196b-5p, hsa-miR-6833-3p, hsa-miR-764, hsa-miR-3662, hsa-miR-637, hsa-miR-4692, hsa-miR-519e-5p, hsa-miR-367-5p, hsa-miR-6887-3p, hsa-miR-1255b-5p, hsa-miR-3190-5p, hsa-miR-4694-3p,
hsa-miR-3156-3p, hsa-miR-4762-5p, hsa-miR-557, hsa-miR-302a-3p, hsa-miR-1237-5p, hsa-miR-5581-3p, hsa-let-7d-5p, hsa-miR-514b-5p, hsa-miR-10b-3p, hsa-miR-330-3p, hsa-miR-3149, hsa-miR-6727-3p, hsa-miR-145-5p, hsa-miR-485-5p, hsa-miR-8073, hsa-miR-133a-3p, hsa-miR-761, hsa-miR-19b-3p, hsa-miR-155-5p, hsa-miR-6780b-5p, hsa-miR-4638-5p, hsa-miR-6773-3p, hsa-miR-4262, hsa-miR-660-5p, hsa-miR-449c-5p,
hsa-miR-3913-5p, hsa-miR-513a-5p, hsa-miR-497-5p, hsa-miR-3927-3p, hsa-miR-1225-3p, hsa-miR-2114-3p, hsa-miR-4796-3p, hsa-miR-655-5p, hsa-miR-548ay-5p, hsa-miR-3622a-5p, hsa-miR-3918, hsa-miR-520c-3p, hsa-miR-506-5p, hsa-miR-3919, hsa-miR-432-5p, hsa-miR-1224-3p, hsa-miR-4494, hsa-miR-181d-5p, hsa-miR-6747-3p, hsa-miR-1262, hsa-miR-125b-5p, hsa-miR-3920, hsa-miR-375-3p, hsa-miR-4804-3p, hsa-miR-939-3p,
hsa-miR-4722-5p, hsa-miR-2682-5p, hsa-miR-4999-5p, hsa-miR-1912-3p, hsa-miR-106a-3p, hsa-miR-4755-3p, hsa-miR-6744-3p, hsa-miR-1233-3p, hsa-miR-31-5p, hsa-miR-1247-3p, hsa-miR-4645-5p, hsa-miR-134-5p, hsa-miR-3671, hsa-miR-6862-3p, hsa-miR-1301-3p, hsa-miR-1227-3p, hsa-miR-1260a, hsa-miR-216a-5p, hsa-miR-5196-3p, hsa-miR-550b-3p, hsa-miR-221-3p, hsa-miR-6779-5p, hsa-miR-222-3p, hsa-miR-6513-3p, hsa-miR-16-5p,
hsa-miR-3147, hsa-miR-4512, hsa-miR-1178-3p, hsa-miR-548aj-5p, hsa-miR-302e, hsa-miR-583, hsa-miR-6867-5p, hsa-miR-6848-3p, hsa-miR-2681-5p, hsa-miR-3202, hsa-miR-378d, hsa-miR-190a-5p, hsa-miR-378h, hsa-miR-664a-5p, hsa-miR-5698, hsa-miR-6756-5p, hsa-miR-3187-3p, hsa-miR-6785-5p, hsa-miR-6829-5p, hsa-miR-3672, hsa-miR-362-3p, hsa-miR-8063, hsa-miR-6849-3p, hsa-miR-526b-3p, hsa-miR-1250-3p,
hsa-miR-508-5p, hsa-miR-3170, hsa-miR-765, hsa-miR-206, hsa-miR-4279, hsa-miR-147a, hsa-miR-5186, hsa-miR-6883-3p, hsa-miR-203b-3p, hsa-miR-6771-3p, hsa-miR-6890-5p, hsa-miR-6748-5p, hsa-miR-4740-3p, hsa-miR-3684, hsa-miR-1915-3p, hsa-miR-5002-5p, hsa-miR-6784-3p, hsa-miR-6879-5p, hsa-miR-607, hsa-miR-3192-3p, hsa-miR-891b, hsa-miR-26a-5p, hsa-miR-23a-5p, hsa-miR-4632-3p, hsa-miR-6776-5p,
hsa-miR-130b-5p, hsa-miR-5696, hsa-miR-8066, hsa-miR-6890-3p, hsa-miR-548at-5p, hsa-miR-5684, hsa-miR-1292-3p, hsa-miR-4514, hsa-miR-5100, hsa-miR-15a-5p, hsa-miR-433-3p, hsa-miR-328-5p, hsa-miR-6818-5p, hsa-miR-10b-5p, hsa-miR-3925-3p, hsa-miR-4699-3p, hsa-miR-6764-3p, hsa-let-7a-5p, hsa-miR-186-3p, hsa-miR-8085, hsa-miR-1288-5p, hsa-miR-6752-5p, hsa-miR-6745, hsa-miR-3616-3p, hsa-miR-1260b,
hsa-miR-3940-3p, hsa-let-7f-5p, hsa-miR-2467-3p, hsa-miR-499a-3p, hsa-miR-4488, hsa-miR-548i, hsa-miR-7111-5p, hsa-miR-5047, hsa-miR-7-1-3p, hsa-miR-4716-3p, hsa-miR-3689f, hsa-miR-4446-5p, hsa-miR-7113-3p, hsa-miR-4755-5p, hsa-miR-7702, hsa-miR-6888-3p, hsa-miR-548av-5p, hsa-miR-6801-3p, hsa-miR-380-3p, hsa-miR-576-5p, hsa-miR-6870-3p, hsa-miR-199a-3p, hsa-miR-5007-5p, hsa-miR-6505-5p, hsa-miR-149-3p,
hsa-miR-3613-3p, hsa-miR-6513-5p, hsa-miR-500b-5p, hsa-miR-24-1-5p, hsa-miR-21-3p, hsa-miR-378b, hsa-miR-3689a-5p, hsa-miR-320a-3p, hsa-miR-7156-3p, hsa-miR-4726-5p, hsa-miR-4738-3p, hsa-miR-5586-3p, hsa-miR-1343-3p, hsa-miR-323a-5p, hsa-miR-4701-5p, hsa-let-7i-5p, hsa-miR-9500, hsa-miR-4733-5p, hsa-miR-143-5p, hsa-miR-181a-5p, hsa-miR-5683, hsa-miR-548f-5p, hsa-miR-3133, hsa-miR-5680, hsa-miR-193a-3p,
hsa-miR-6813-3p, hsa-miR-139-5p, hsa-miR-6131, hsa-miR-3666, hsa-miR-3614-5p, hsa-miR-6753-3p, hsa-miR-3160-3p, hsa-miR-34a-5p, hsa-miR-3129-5p, hsa-miR-4443, hsa-miR-6865-5p, hsa-miR-3612, hsa-miR-422a, hsa-miR-501-5p, hsa-miR-3161, hsa-miR-205-3p, hsa-miR-5094, hsa-miR-490-3p, hsa-miR-210-5p, hsa-miR-185-5p, hsa-miR-6829-3p, hsa-miR-122b-3p, hsa-miR-4438, hsa-miR-100-5p, hsa-miR-524-5p,
hsa-miR-1303, hsa-miR-548t-5p, hsa-miR-3689d, hsa-miR-562, hsa-miR-3173-3p, hsa-miR-4456, hsa-miR-650, hsa-miR-5196-5p, hsa-miR-498-5p, hsa-miR-32-5p, hsa-miR-7110-5p, hsa-miR-6887-5p, hsa-miR-92a-2-5p, hsa-miR-548l, hsa-miR-4263, hsa-miR-6802-3p, hsa-miR-6870-5p, hsa-miR-1268a, hsa-miR-6814-3p, hsa-miR-6881-3p, hsa-miR-510-3p, hsa-miR-6514-5p, hsa-miR-143-3p, hsa-miR-106b-5p, hsa-miR-7154-3p,
hsa-miR-4666a-5p, hsa-miR-103b, hsa-miR-548d-5p, hsa-miR-3926, hsa-miR-7-2-3p, hsa-miR-5197-3p, hsa-miR-5699-3p, hsa-miR-5089-5p, hsa-miR-593-3p, hsa-miR-603, hsa-miR-6756-3p, hsa-miR-4757-5p, hsa-miR-520f-3p, hsa-miR-1226-3p, hsa-miR-6864-3p, hsa-miR-5011-5p, hsa-miR-3166, hsa-miR-142-3p, hsa-miR-512-3p, hsa-let-7g-5p, hsa-miR-548c-5p, hsa-miR-299-5p, hsa-miR-4477a, hsa-miR-6512-3p, hsa-miR-5687,
hsa-miR-7107-3p, hsa-miR-4534, hsa-miR-190b-5p, hsa-miR-4430, hsa-miR-345-3p, hsa-miR-3934-3p, hsa-miR-541-3p, hsa-miR-6869-5p, hsa-miR-6893-5p, hsa-miR-4504, hsa-miR-1976, hsa-miR-3652, hsa-miR-183-3p, hsa-miR-4435, hsa-miR-1244, hsa-miR-569, hsa-miR-2115-3p, hsa-miR-4537, hsa-miR-1279, hsa-miR-339-5p, hsa-miR-4436b-3p, hsa-miR-4531, hsa-miR-7160-5p, hsa-miR-4773, hsa-miR-6778-3p,
hsa-miR-6511b-3p, hsa-miR-6836-3p, hsa-miR-520h, hsa-miR-4724-3p, hsa-miR-3606-5p, hsa-miR-6884-5p, hsa-miR-6768-3p, hsa-let-7a-3p, hsa-miR-218-5p, hsa-miR-138-5p, hsa-miR-548c-3p, hsa-miR-3127-3p, hsa-miR-3667-5p, hsa-miR-6891-5p, hsa-miR-4715-3p, hsa-miR-3117-5p, hsa-miR-6766-5p, hsa-miR-651-3p, hsa-miR-20a-5p, hsa-miR-301a-3p, hsa-miR-302d-3p, hsa-miR-6873-3p, hsa-miR-8055, hsa-miR-4715-5p, hsa-miR-519b-3p,
hsa-miR-7851-3p, hsa-miR-599, hsa-miR-196b-3p, hsa-miR-548av-3p, hsa-miR-1273h-3p, hsa-miR-670-3p, hsa-miR-373-3p, hsa-miR-6507-3p, hsa-miR-8057, hsa-miR-6842-5p, hsa-miR-300, hsa-miR-181b-5p, hsa-miR-455-3p, hsa-miR-6088, hsa-miR-6815-5p, hsa-miR-4781-3p, hsa-miR-4644, hsa-miR-7847-3p, hsa-miR-4319, hsa-miR-150-5p, hsa-miR-6818-3p, hsa-miR-507, hsa-miR-9-5p, hsa-miR-1276, hsa-miR-3135b,
hsa-miR-3145-3p, hsa-miR-1249-5p, hsa-miR-125b-1-3p, hsa-miR-4742-5p, hsa-miR-6742-3p, hsa-miR-29b-2-5p, hsa-miR-548ab, hsa-miR-642b-3p, hsa-miR-3199, hsa-miR-4728-5p, hsa-miR-3675-5p, hsa-miR-4452, hsa-miR-6802-5p, hsa-miR-6501-5p, hsa-miR-93-5p, hsa-miR-98-3p, hsa-miR-4709-3p, hsa-miR-122-3p, hsa-miR-6716-5p, hsa-miR-5692a, hsa-miR-627-3p, hsa-miR-3120-3p, hsa-miR-363-5p, hsa-miR-6715b-5p, hsa-miR-4458,
hsa-miR-8485, hsa-miR-6832-3p, hsa-miR-642a-5p, hsa-miR-3650, hsa-miR-365b-5p, hsa-miR-34a-3p, hsa-miR-4700-5p, hsa-miR-124-3p, hsa-miR-4666a-3p, hsa-miR-8056, hsa-miR-181d-3p, hsa-miR-483-5p, hsa-miR-4723-5p, hsa-miR-3667-3p, hsa-miR-4422, hsa-miR-153-5p, hsa-miR-564, hsa-miR-3664-3p, hsa-miR-24-2-5p, hsa-miR-548b-5p, hsa-miR-505-3p, hsa-miR-410-3p, hsa-miR-4708-5p, hsa-miR-340-3p, hsa-miR-615-3p,
hsa-miR-767-5p, hsa-miR-873-5p, hsa-miR-7109-5p, hsa-miR-6880-5p, hsa-miR-4330, hsa-miR-1307-3p, hsa-miR-145-3p, hsa-miR-5587-5p, hsa-miR-6791-3p, hsa-miR-7151-3p, hsa-miR-4742-3p, hsa-miR-2392, hsa-miR-92a-3p, hsa-miR-4672, hsa-miR-519c-3p, hsa-miR-487a-3p, hsa-miR-1283, hsa-miR-4640-5p, hsa-miR-8052, hsa-miR-625-3p, hsa-miR-222-5p, hsa-miR-6809-5p, hsa-miR-5695, hsa-miR-3179, hsa-miR-4524a-3p,
hsa-miR-411-5p, hsa-miR-1271-5p, hsa-miR-6826-5p, hsa-miR-4732-3p, hsa-miR-4725-3p, hsa-miR-558, hsa-miR-8086, hsa-miR-572, hsa-miR-4487, hsa-miR-6777-3p, hsa-miR-32-3p, hsa-miR-6843-3p, hsa-miR-6803-5p, hsa-miR-450b-5p, hsa-miR-1972, hsa-miR-6768-5p, hsa-miR-372-3p, hsa-miR-6769b-5p, hsa-miR-4324, hsa-miR-3689a-3p, hsa-miR-4763-3p, hsa-miR-6845-3p, hsa-miR-8071, hsa-miR-6894-5p, hsa-miR-892c-5p,
hsa-miR-379-3p, hsa-miR-27a-5p, hsa-miR-30e-5p, hsa-miR-548ae-5p, hsa-miR-6799-5p, hsa-miR-4770, hsa-miR-5193, hsa-miR-142-5p, hsa-miR-96-5p, hsa-miR-4748, hsa-miR-411-3p, hsa-miR-670-5p, hsa-miR-6885-5p, hsa-miR-744-3p, hsa-miR-186-5p, hsa-miR-488-3p, hsa-miR-6738-3p, hsa-miR-5693, hsa-miR-548am-5p, hsa-miR-3064-5p, hsa-miR-5192, hsa-miR-6809-3p, hsa-miR-17-5p, hsa-miR-99a-5p, hsa-miR-6860,
hsa-miR-519a-3p, hsa-miR-4667-5p, hsa-miR-4632-5p, hsa-miR-1227-5p, hsa-miR-3689b-5p, hsa-miR-6801-5p, hsa-miR-30a-5p, hsa-miR-6821-3p, hsa-miR-138-2-3p, hsa-miR-500b-3p, hsa-miR-548ap-5p, hsa-miR-378f, hsa-miR-652-3p, hsa-miR-8064, hsa-miR-1268b, hsa-miR-6838-5p, hsa-miR-6808-5p, hsa-miR-518a-5p, hsa-miR-548ag, hsa-miR-378a-5p, hsa-miR-4260, hsa-miR-155-3p, hsa-miR-4797-5p, hsa-miR-7112-5p, hsa-miR-219a-2-3p,
hsa-miR-195-5p, hsa-miR-7158-5p, hsa-miR-130a-3p, hsa-miR-630, hsa-miR-6867-3p, hsa-miR-744-5p, hsa-miR-3198, hsa-miR-30c-5p, hsa-miR-1229-3p, hsa-miR-1200, hsa-miR-6865-3p, hsa-miR-3621, hsa-miR-215-3p, hsa-miR-4662a-3p, hsa-miR-7110-3p, hsa-miR-4713-3p, hsa-miR-646, hsa-miR-5583-5p, hsa-miR-1267, hsa-miR-6783-3p, hsa-miR-892b, hsa-miR-4290, hsa-miR-3689c, hsa-miR-6501-3p, hsa-miR-520a-3p,
hsa-miR-5589-5p, hsa-miR-579-3p, hsa-miR-4524b-3p, hsa-miR-5191, hsa-miR-4700-3p, hsa-miR-6837-5p, hsa-miR-548bb-5p, hsa-miR-6835-5p, hsa-miR-4495, hsa-miR-425-5p, hsa-miR-8054, hsa-miR-4649-3p, hsa-miR-188-3p, hsa-miR-942-5p, hsa-miR-3620-3p, hsa-miR-661, hsa-miR-539-5p, hsa-miR-215-5p, hsa-miR-4502, hsa-miR-4793-5p, hsa-miR-4724-5p, hsa-miR-30c-2-3p, hsa-miR-6086, hsa-miR-6807-5p, hsa-miR-4789-3p,
hsa-miR-6817-3p, hsa-miR-1253, hsa-miR-15b-5p, hsa-miR-3191-5p, hsa-miR-513c-5p, hsa-miR-7703, hsa-miR-3064-3p, hsa-miR-7111-3p, hsa-miR-29a-5p, hsa-miR-4749-3p, hsa-miR-559, hsa-miR-4478, hsa-miR-520d-5p, hsa-miR-7844-5p, hsa-miR-580-3p, hsa-miR-378a-3p, hsa-miR-7158-3p, hsa-miR-6511a-3p, hsa-miR-588, hsa-miR-19a-3p, hsa-miR-6721-5p, hsa-miR-4803, hsa-miR-424-5p, hsa-miR-2114-5p, hsa-miR-4635,
hsa-miR-4697-5p, hsa-miR-513b-3p, hsa-miR-527, hsa-miR-6878-3p, hsa-miR-4269, hsa-miR-193b-3p, hsa-miR-1-3p, hsa-miR-130b-3p, hsa-miR-605-5p, hsa-miR-335-3p, hsa-miR-625-5p, hsa-miR-34b-5p, hsa-miR-4421, hsa-miR-4271, hsa-miR-365a-5p, hsa-miR-193b-5p, hsa-let-7e-5p, hsa-miR-6832-5p, hsa-miR-125a-3p, hsa-let-7b-5p, hsa-miR-3122, hsa-miR-4726-3p, hsa-miR-5571-5p, hsa-miR-196a-3p, hsa-miR-3609,
hsa-miR-3977, hsa-miR-383-3p, hsa-miR-548ak, hsa-miR-4476, hsa-miR-6797-5p, hsa-miR-328-3p, hsa-miR-3145-5p, hsa-miR-3619-5p, hsa-miR-495-3p, hsa-miR-204-5p, hsa-miR-128-3p, hsa-miR-6503-3p, hsa-miR-1915-5p, hsa-miR-3689b-3p, hsa-miR-376b-3p, hsa-miR-182-5p, hsa-miR-4764-3p, hsa-miR-8082, hsa-miR-6735-5p, hsa-miR-466, hsa-miR-5010-5p, hsa-miR-329-5p, hsa-miR-30d-5p, hsa-miR-4685-3p, hsa-miR-4500,
hsa-miR-6506-5p, hsa-miR-7843-5p, hsa-miR-4423-5p, hsa-miR-4794, hsa-miR-548h-5p, hsa-miR-197-3p, hsa-miR-4684-5p, hsa-miR-548s, hsa-miR-4328, hsa-miR-4695-5p, hsa-miR-544a, hsa-miR-548au-5p, hsa-miR-6731-5p, hsa-miR-184, hsa-miR-518c-5p, hsa-miR-7977, hsa-miR-1257, hsa-miR-20a-3p, hsa-miR-551b-5p, hsa-miR-6132, hsa-miR-4731-5p, hsa-miR-6852-5p, hsa-miR-660-3p, hsa-miR-484, hsa-miR-1289,
hsa-miR-4483, hsa-miR-101-3p, hsa-miR-5088-3p, hsa-miR-4516, hsa-miR-4305, hsa-miR-103a-3p, hsa-miR-451b, hsa-miR-659-3p, hsa-miR-505-5p, hsa-miR-148b-3p, hsa-miR-499b-3p, hsa-miR-3682-5p, hsa-miR-26b-5p, hsa-miR-450a-1-3p, hsa-miR-1205, hsa-miR-192-5p, hsa-miR-376a-3p, hsa-miR-1255a, hsa-miR-5697, hsa-miR-190a-3p, hsa-miR-3681-3p, hsa-miR-6872-5p, hsa-miR-154-3p, hsa-miR-20b-5p, hsa-miR-10a-5p,
hsa-miR-548aw, hsa-miR-6134, hsa-miR-3934-5p, hsa-miR-887-5p, hsa-miR-5006-3p, hsa-miR-548aq-5p, hsa-miR-320d, hsa-miR-6509-5p, hsa-miR-3680-5p, hsa-miR-612, hsa-miR-7106-5p, hsa-miR-6720-5p, hsa-miR-4762-3p, hsa-miR-302c-3p, hsa-miR-4701-3p, hsa-miR-149-5p, hsa-miR-6823-5p, hsa-miR-4704-3p, hsa-miR-520e-3p, hsa-miR-4667-3p, hsa-miR-6857-5p, hsa-miR-378e, hsa-miR-192-3p, hsa-miR-1293, hsa-miR-4759,
hsa-miR-6732-3p, hsa-miR-3148, hsa-miR-1228-3p, hsa-miR-6516-5p, hsa-miR-185-3p, hsa-miR-4484, hsa-miR-6851-3p, hsa-miR-519d-3p, hsa-miR-4280, hsa-miR-6892-3p, hsa-miR-541-5p, hsa-miR-4798-3p, hsa-miR-548g-5p, hsa-miR-6824-3p, hsa-let-7b-3p, hsa-miR-3924, hsa-miR-144-3p, hsa-miR-381-3p, hsa-miR-6504-5p, hsa-miR-548ai, hsa-miR-5009-3p, hsa-miR-6784-5p, hsa-miR-4793-3p, hsa-miR-330-5p, hsa-miR-6836-5p,
hsa-miR-550b-2-5p, hsa-miR-1304-3p, hsa-miR-4684-3p, hsa-miR-4747-5p, hsa-miR-30c-1-3p, hsa-miR-23b-5p, hsa-miR-1909-3p, hsa-miR-4639-5p, hsa-miR-1277-5p, hsa-miR-486-3p, hsa-miR-3120-5p, hsa-miR-4718, hsa-miR-1827, hsa-miR-374b-5p, hsa-miR-106b-3p, hsa-miR-6855-5p, hsa-miR-3663-5p, hsa-miR-6851-5p, hsa-miR-326, hsa-miR-132-3p, hsa-miR-5189-3p, hsa-miR-6788-3p, hsa-miR-1295b-3p, hsa-miR-1270, hsa-miR-6500-3p,
hsa-miR-4295, hsa-miR-8089, hsa-miR-6895-3p, hsa-miR-6788-5p, hsa-miR-6825-5p, hsa-miR-662, hsa-miR-4779, hsa-miR-122-5p, hsa-miR-27a-3p, hsa-miR-515-5p, hsa-miR-6775-3p, hsa-miR-3165, hsa-miR-520g-3p, hsa-miR-6780a-5p, hsa-miR-876-3p, hsa-miR-4471, hsa-miR-548as-5p, hsa-miR-548k, hsa-miR-4525, hsa-miR-3192-5p, hsa-miR-340-5p, hsa-miR-4254, hsa-miR-1470, hsa-miR-211-5p, hsa-miR-3690,
hsa-miR-21-5p, hsa-miR-6760-3p, hsa-miR-506-3p, hsa-miR-570-5p, hsa-miR-1204, hsa-miR-520d-3p, hsa-miR-3941, hsa-miR-877-3p, hsa-miR-6795-5p, hsa-miR-3654, hsa-miR-4660, hsa-miR-6831-5p, hsa-miR-590-3p, hsa-miR-3973, hsa-miR-940, hsa-miR-17-3p, hsa-miR-1295b-5p, hsa-miR-3163, hsa-miR-216b-5p, hsa-miR-454-3p, hsa-miR-664b-3p, hsa-miR-4716-5p, hsa-miR-4468, hsa-miR-1909-5p, hsa-miR-548a-5p,
hsa-miR-4650-5p, hsa-miR-4772-3p, hsa-miR-4801, hsa-miR-6790-3p, hsa-miR-331-5p, hsa-miR-7159-3p, hsa-miR-4508, hsa-miR-4433a-3p, hsa-miR-548ao-3p, hsa-miR-4735-5p, hsa-miR-33a-5p, hsa-miR-30b-5p, hsa-miR-6883-5p, hsa-miR-7852-3p, hsa-miR-125a-5p, hsa-miR-324-5p, hsa-miR-548ar-5p, hsa-miR-98-5p, hsa-miR-1324, hsa-miR-6876-5p, hsa-miR-6879-3p, hsa-miR-5590-3p, hsa-miR-423-3p, hsa-miR-2277-3p, hsa-miR-2110,
hsa-miR-520b-3p, hsa-miR-6810-3p, hsa-miR-6895-5p, hsa-miR-5703, hsa-miR-6794-5p, hsa-miR-212-5p, hsa-miR-548ah-5p, hsa-miR-544b, hsa-miR-5189-5p, hsa-miR-2278, hsa-miR-766-5p, hsa-miR-196a-5p, hsa-miR-580-5p, hsa-miR-4469, hsa-miR-2276-5p, hsa-miR-3692-3p, hsa-miR-548w, hsa-miR-936, hsa-miR-6083, hsa-miR-552-3p, hsa-miR-6764-5p, hsa-miR-6769a-5p, hsa-miR-6835-3p, hsa-miR-1275, hsa-miR-6782-3p,
hsa-miR-654-5p, hsa-miR-5584-5p, hsa-miR-5688, hsa-miR-4691-5p, hsa-miR-4287, hsa-miR-888-5p, hsa-miR-7161-3p, hsa-miR-301b-3p, hsa-miR-6741-5p, hsa-miR-4685-5p, hsa-miR-3118, hsa-miR-6827-3p, hsa-miR-613, hsa-miR-3929, hsa-miR-3189-3p, hsa-let-7f-1-3p, hsa-miR-576-3p, hsa-miR-6499-3p, hsa-miR-4768-5p, hsa-miR-4775, hsa-miR-329-3p, hsa-miR-3691-3p, hsa-miR-620, hsa-miR-27b-3p, hsa-miR-1273h-5p,
hsa-miR-1207-5p, hsa-miR-766-3p, hsa-miR-4643, hsa-miR-6780a-3p, hsa-miR-219b-3p, hsa-miR-1910-3p, hsa-miR-548o-5p, hsa-miR-378c, hsa-miR-548j-5p, hsa-miR-4309, hsa-miR-4429, hsa-miR-6722-3p, hsa-miR-3680-3p, hsa-miR-378i, hsa-miR-642a-3p, hsa-miR-377-5p, hsa-miR-7-5p, hsa-miR-30b-3p, hsa-miR-216a-3p, hsa-miR-6511a-5p, hsa-miR-665, hsa-miR-4753-3p, hsa-miR-1468-3p, hsa-miR-362-5p, hsa-miR-24-3p,
hsa-miR-4294, hsa-miR-3605-5p, hsa-miR-4711-3p, hsa-miR-4511, hsa-miR-4771, hsa-miR-4425, hsa-miR-548g-3p, hsa-miR-6814-5p, hsa-miR-335-5p, hsa-miR-1285-3p, hsa-miR-3162-3p, hsa-miR-548v, hsa-miR-342-3p, hsa-miR-1252-5p, hsa-miR-6840-3p, hsa-miR-320c, hsa-miR-4313, hsa-miR-4720-3p, hsa-miR-6792-3p, hsa-miR-502-5p
